microRNA set: positive regulation of blood vessel branching (GO:1905555)
Species: Mus musculus
Database: miEAA, GO Annotations indirect mature

microRNAs (7):
mmu-miR-1192, mmu-miR-24-3p, mmu-miR-495-3p, mmu-miR-7b-5p, mmu-miR-324-3p, mmu-miR-9-5p, mmu-miR-124-3p
